gametogenesis variant WBPhenotype:0000774
Caenorhabditis elegans, WormEnrichr library Phenotypes WormBase 2018

Set type: genes associated with a phenotype

Genes (31):
- let-610
- ima-3 (Importin subunit alpha-3)
- ints-1 (Integrator complex subunit 1 RPB2-binding domain-containing protein)
- puf-10 (pseudo)
- let-513
- spk-1 (Serine/threonine-protein kinase spk-1)
- Y48G1BL.5 (pseudo)
- cyb-3 (G2/mitotic-specific cyclin-B3)
- puf-7 (Pumilio domain-containing protein 7)
- kcc-2 (K+/Cl-Cotransporter)
- let-367
- tbb-2 (Tubulin beta-2 chain)
- puf-6 (Pumilio domain-containing protein 6)
- emb-30 (Abnormal embryogenesis protein 30)
- rnr-2 (Ribonucleoside-diphosphate reductase small chain)
- emb-27 (Cell division cycle protein 16 homolog)
- pro-1 (Pre-rRNA-processing protein pro-1)
- gon-4 (GON-4-like protein)
- mdt-18 (Mediator of RNA polymerase II transcription subunit 18)
- folt-1 (Folate transporter 1)
- let-355 (RNA helicase)
- drh-3 (Helicase ATP-binding domain-containing protein)
- puf-5 (Pumilio domain-containing protein 5)
- nath-10 (RNA cytidine acetyltransferase)
- bli-4 (Endoprotease bli-4)
- Y48G1BM.8 (pseudo)
- let-545
- prg-1 (Piwi-like protein 1)
- gld-2 (Poly(A) RNA polymerase gld-2;polynucleotide adenylyltransferase)
- phb-1 (Mitochondrial prohibitin complex protein 1)
- let-544
